Organism: Xenopus tropicalis
Source: Gene Ontology annotations
Aspect: biological process
Evidence codes: IBA biological aspect of ancestor

Genes annotated directly (1):
- acp4 (acid phosphatase 4): involved in, IBA

GO term: negative regulation of ERBB4 signaling pathway
Any process that stops, prevents or reduces the frequency, rate or extent of ERBB4 signaling pathway.
Identifier: GO:0120154
Parent terms: is a negative regulation of ERBB signaling pathway
Regulates: negatively regulates ERBB4 signaling pathway
